# LHX3 (LIM homeobox 3)

Organism: Homo sapiens
Source: ChEA3 tissue library, liver
Content: genes co-expressed with the factor in samples of this tissue

Co-expressed genes (300):
NDUFA5P6, OR4D8P, TNFSF14, RP11-463M16.5, WNT3A, ATG3P1, KRTAP4-4, REG1A, HOXD9, HHIPL2, ATP6V0E1P4, RP11-18B16.1, TMEM74B, LGI3, OR4F2P, SLC6A2, FABP5P15, PPP2R2C, FTLP16, CTD-2533G20.1, CABYR, JPH1, RP3-354J5.3, MED15P5, EEF1A1P40,
CDH12P2, FAM169BP, GPR137C, CEACAM20, TRMT112P4, OTOG, KRTAP5-7, KRTAP10-1, RP11-616M22.9, ATP10B, HTR4, CRP, ASB9P1, AF228730.8, RP11-21C4.4, ADTRP, CT45A9, SLC22A11, RP11-70K10.2, FBXW10, HIGD1B, KRT19P6, MTCO3P28, AC092384.1, THAP12P3,
RP11-502M1.1, ARL2BPP2, RP11-114N19.5, LIN28AP1, REG1B, NXNL2, CTA-246H3.8, NIP7P1, KNDC1, AOX3P, SLC22A12, ENPP7, OR2I1, STARD10, FTLP12, EFNA1, NDUFA5P4, RP11-856M7.8, OSGIN1, ZNF648, GPATCH4, BTNL9, RP11-443P15.2, KLF17P1, OR8H1,
RP11-373D7.1, VDAC2P4, HMGB3P23, PDCL3P6, TARS2, SNAP91, GAPDHP14, PAPPA2, AC005102.1, SBK3, GPIHBP1, PLAC8L1, RP3-393E18.3, VPS37D, PLA2G4D, VAC14, RP11-460E7.8, NUDT13, NFKBIB, MKX, RP11-736N17.9, ZNRF2P3, RPL7AP15, CBX4, CCT4P2,
DUS1L, RP11-405P11.1, RP1-315G1.1, MTND3P9, KCNE5, AF241726.2, NRXN2, TRAJ2, SPARCL1, SLC25A15P3, RP11-462B18.3, RASL10B, PRAP1, SULT4A1, OR4F17, AF196972.3, SNCAIP, RP11-163I18.2, PGAM1P3, MGAT4B, RP11-579O24.1, DYDC2, POLR2KP1, TLR9, KRTAP9-12P,
GUCY2EP, AC027612.4, METTL27, RP11-134C1.1, MAFG, SMIM23, RP11-1094M14.1, SOX5P1, MACROD1, MYOM1, CTC-422A18.1, MRPL12, CREB3L3, IL32, TSHZ2, HSPA9, RP11-9M16.3, CRTC2, LTBR, DUSP23, AC026150.6, AC104650.1, RP11-351O2.2, RRS1, KCNG2,
ACTN2, TRAV15, RP11-497H16.8, LYSMD1, CICP10, EGFEM1P, IFITM10, WFDC2, AC115115.4, RP11-133N21.7, HMGB3P8, URAHP, TMEM256P1, RP11-409K15.1, MRPS5, IKBKG, MPZ, HAX1, IGFBP1, SLC67A1, PSMB4, RP4-687K1.2, MRM1, THBS4, REDIC1,
TLX1, ITPRID1, MTDH, EMC2, RPL34P3, ZNF579, TMEM176A, ATP6V1G1P4, MRPL4, TM4SF5, TRIM16L, CHCHD2P7, GUSBP4, AC093850.1, PSMD4, DAP3, GABRR3, RBM24, AP000362.1, ATP5MGP6, CCT8L2, DDX46, ACKR2, PUS1, SCAF1,
SYN1, SLC35C1, ACNATP, PCYT2, AC236040.1, DCPS, RP11-1166P10.7, UCN, SLC13A3, NDUFAF8, SH3GL1P3, EIF4E2P2, TRAPPC13P1, PCDHB3, MTCO1P39, AC140725.7, KCNJ6, SF3B4, ARGFX, KCNAB2, NPB, ADRM1, RGS14, C1QTNF3, CLDN15,
MUC3A, RP11-760D2.9, PABPC1, DNAJC19P8, CCT8L1P, MTRR, ATRNL1, NUTF2P6, RFX5, ACSM1, ALPK1, FP325331.1, LONP1, FRMPD2B, UBD, PIR, B3GNTL1P2, ZMAT2, RP11-326A13.3, NPLOC4, LBP, CLUH, RPS15AP6, HS1BP3, VARS1,
RBM17P4, ALDH1L1, RNF187, UPF3B, WDR13, FAAH2, AC018696.1, EFNA2, CCDC187, RXRG, SYT17, DCAF4L1, MYBBP1A, PANX2, SQSTM1, LAS1L, FAM78B, RPA4, AARS1, GTPBP6, RABEPK, AC074338.4, KRTAP10-9, FGF21, DHX34,
ANP32BP2, ITIH3, CCDC124, HOXC9, HLA-DMA, ALDH3A1, RP11-130N24.2, PSMD3, LARP4P, CYBC1, FLOT1, MRPL38, UTP14A, RP11-820I16.2, RFNG, HNRNPCP4, RP11-385D13.1, DMRTC2, LRSAM1, CCDC170, HNRNPAB, FABP12, AC004556.1, MGAT2P1, ZNF628
